# GO0005351 sugar:hydrogen symporter activity

Organism: Homo sapiens
Source: miEAA, miRWalk GO mature

microRNAs (18):
- hsa-let-7a-5p
- hsa-let-7c-5p
- hsa-let-7d-5p
- hsa-miR-1-3p
- hsa-miR-103a-3p
- hsa-miR-124-3p
- hsa-miR-125b-5p
- hsa-miR-15a-5p
- hsa-miR-16-5p
- hsa-miR-21-5p
- hsa-miR-222-3p
- hsa-miR-26a-5p
- hsa-miR-26b-5p
- hsa-miR-335-5p
- hsa-miR-375-3p
- hsa-miR-7-5p
- hsa-miR-93-3p
- hsa-miR-98-5p
